Organism: Drosophila melanogaster
Source: Gene Ontology annotations
Aspect: biological process
Evidence codes: IBA biological aspect of ancestor; IEA electronic annotation; IMP mutant phenotype

Genes annotated directly (2):
- l(1)G0020 (lethal (1) G0020): involved in, IEA; IBA
- snoRNA:Me18S-C1968 (ncRNA): involved in, IMP PMID:35648437

GO term: rRNA acetylation involved in maturation of SSU-rRNA
Any rRNA acetylation that is involved in maturation of SSU-rRNA.
Identifier: GO:1904812
Synonyms: rRNA acetylation involved in SSU-rRNA maturation
Parent terms: is a rRNA acetylation; part of maturation of SSU-rRNA
